# CEP192

Organism: Homo sapiens
Source: miEAA, NPInter mature

microRNAs (50):
hsa-miR-5688, hsa-miR-466, hsa-miR-548x-3p, hsa-miR-141-3p, hsa-miR-888-3p, hsa-miR-330-3p, hsa-miR-378c, hsa-miR-613, hsa-miR-548m, hsa-miR-548u, hsa-miR-206, hsa-miR-1276, hsa-miR-382-5p, hsa-miR-376c-3p, hsa-miR-2115-3p, hsa-miR-641, hsa-miR-516a-3p, hsa-miR-518c-3p, hsa-miR-33a-3p, hsa-miR-409-5p, hsa-miR-155-3p, hsa-miR-379-3p, hsa-miR-98-5p, hsa-miR-5590-3p, hsa-miR-301a-3p,
hsa-miR-587, hsa-miR-924, hsa-miR-3160-3p, hsa-miR-4314, hsa-miR-6835-3p, hsa-miR-27b-3p, hsa-miR-890, hsa-miR-4271, hsa-miR-186-3p, hsa-miR-326, hsa-miR-431-3p, hsa-miR-2110, hsa-miR-142-3p, hsa-miR-381-3p, hsa-miR-300, hsa-miR-373-3p, hsa-miR-3174, hsa-miR-380-3p, hsa-miR-516b-3p, hsa-miR-495-3p, hsa-miR-616-3p, hsa-miR-3118, hsa-miR-219a-5p, hsa-miR-1-3p, hsa-miR-4276
